Organism: Arabidopsis thaliana
Source: miEAA, SM2miR mature

microRNAs (8):
ath-miR159a, ath-miR156c-5p, ath-miR156a-5p, ath-miR854a, ath-miR159c, ath-miR159b-3p, ath-miR393a-5p, ath-miR156b-5p

microRNA set: Glyphosate
